Set: Hydroxylansoprazole
Species: Homo sapiens
Database: Harmonizome dataset HMDB Metabolites of Enzymes
Link: http://www.hmdb.ca/metabolites/HMDB14008
Set type: metabolite
Association: protein-metabolite associations by manual literature curation
Measurement: association by literature curation

Genes (13):
ABCB1, ABCG2, ATP4A, CYP1A1, CYP1A2, CYP1B1, CYP2C18, CYP2C19, CYP2C8, CYP2C9, CYP2D6, CYP3A4, CYP4A11
